# focal segmental glomerulosclerosis 6

Organism: Xenopus laevis
Source: Alliance of Genome Resources disease annotations
Evidence codes: IEA electronic annotation

A focal segmental glomerulosclerosis that has material basis in an autosomal recessive mutation of the MYO1E gene on chromosome 15q22.2.

Associated genes (3):
- myo1e.S (myosin IE, gene 1 S homeolog): implicated via orthology, IEA based on MYO1E (Hsa)
- myo1e.L (myosin IE, gene 1 L homeolog): implicated via orthology, IEA based on MYO1E (Hsa)
- myo1e.2.L (myosin IE, gene 2 L homeolog): implicated via orthology, IEA based on MYO1E (Hsa)

Identifier: DOID:0111131
Synonyms: FSGS6; MYO1E-RELATED CONDITION
Parent terms: is a autosomal recessive disease; is a focal segmental glomerulosclerosis
